# growth hormone receptor binding

Organism: Macaca mulatta
Source: Gene Ontology annotations
Aspect: molecular function
Evidence codes: IBA biological aspect of ancestor; IEA electronic annotation

Binding to a growth hormone receptor.

Genes annotated directly (1):
- JAK3 (Janus kinase 3): enables, IBA

Genes annotated directly: enables, IEA; IBA (4):
CSH4, GHV, JAK1, TYK2

Genes annotated directly: enables, IBA; IEA (6):
GH1 CSH3 LOC114669853 JAK2 CSH2 LOC718474

Genes annotated directly: enables, IEA (4):
LOC114673169, LOC114673168, LOC735307, CSH1

Identifier: GO:0005131
Parent terms: is a cytokine receptor binding; is a hormone receptor binding
